Organism: Sus scrofa
Source: Gene Ontology annotations
Aspect: molecular function
Evidence codes: IEA electronic annotation

Genes annotated directly (1):
- GCNT3 (glucosaminyl (N-acetyl) transferase 3, mucin type): enables, IEA

GO term: acetylgalactosaminyl-O-glycosyl-glycoprotein beta-1,6-N-acetylglucosaminyltransferase activity
Catalysis of the reaction: N-acetyl-beta-D-glucosaminyl-1,3-N-acetyl-D-galactosaminyl-R + UDP-N-acetyl-D-glucosamine = N-acetyl-beta-D-glucosaminyl-1,6-(N-acetyl-beta-D-glucosaminyl-1,3)-N-acetyl-D-galactosaminyl-R + UDP.
Identifier: GO:0047225
Parent terms: is a acetylglucosaminyltransferase activity; is a catalytic activity, acting on a glycoprotein
